Organism: Homo sapiens
Source: miEAA, GO Annotations indirect mature

microRNAs (372):
hsa-miR-4689 hsa-miR-4769-5p hsa-miR-6511b-5p hsa-miR-6733-3p hsa-miR-345-5p hsa-miR-4512 hsa-miR-3689c hsa-miR-331-3p hsa-miR-612 hsa-miR-3652 hsa-miR-149-3p hsa-miR-4538 hsa-miR-4251 hsa-miR-660-3p hsa-miR-520h hsa-miR-552-5p hsa-miR-26b-5p hsa-miR-4690-3p hsa-miR-363-3p hsa-miR-1295b-3p hsa-miR-6808-5p hsa-miR-6830-5p hsa-miR-4736 hsa-miR-1200 hsa-miR-6856-5p
hsa-miR-29a-5p hsa-miR-6129 hsa-miR-4659b-3p hsa-miR-576-3p hsa-miR-6864-3p hsa-miR-3159 hsa-miR-495-3p hsa-miR-4306 hsa-miR-450b-5p hsa-miR-6799-5p hsa-miR-6764-5p hsa-miR-6127 hsa-miR-6883-5p hsa-miR-1281 hsa-miR-24-3p hsa-miR-548aj-5p hsa-miR-5004-3p hsa-miR-4430 hsa-miR-4710 hsa-miR-4470 hsa-miR-887-5p hsa-miR-211-5p hsa-miR-3130-5p hsa-miR-4786-5p hsa-miR-7151-3p
hsa-miR-939-3p hsa-miR-1260b hsa-miR-4495 hsa-miR-15a-5p hsa-miR-383-3p hsa-miR-4482-5p hsa-miR-494-3p hsa-miR-93-5p hsa-miR-607 hsa-miR-564 hsa-miR-6754-3p hsa-miR-3908 hsa-miR-6858-5p hsa-miR-5579-3p hsa-miR-3122 hsa-miR-4287 hsa-miR-4632-3p hsa-miR-3135a hsa-miR-6769a-5p hsa-miR-548ba hsa-miR-6761-5p hsa-miR-6791-3p hsa-miR-6512-3p hsa-miR-454-5p hsa-miR-541-3p
hsa-miR-450a-1-3p hsa-miR-1915-3p hsa-miR-649 hsa-miR-1283 hsa-miR-6720-5p hsa-miR-3155a hsa-miR-6499-3p hsa-miR-5189-5p hsa-miR-6758-5p hsa-miR-3150b-3p hsa-miR-3120-3p hsa-miR-4275 hsa-miR-548f-5p hsa-miR-362-3p hsa-miR-30c-2-3p hsa-miR-1247-3p hsa-miR-6078 hsa-miR-6890-3p hsa-miR-509-5p hsa-miR-361-3p hsa-miR-3689b-3p hsa-miR-3158-5p hsa-miR-544a hsa-miR-3121-5p hsa-miR-4648
hsa-miR-4465 hsa-miR-6829-3p hsa-miR-485-5p hsa-let-7d-3p hsa-miR-361-5p hsa-miR-6835-3p hsa-miR-4320 hsa-miR-3689a-3p hsa-miR-646 hsa-miR-1224-5p hsa-miR-4477b hsa-miR-508-5p hsa-miR-4654 hsa-miR-183-5p hsa-miR-6875-3p hsa-miR-548ai hsa-miR-4728-3p hsa-miR-1302 hsa-miR-519d-3p hsa-miR-4438 hsa-miR-107 hsa-miR-6884-5p hsa-miR-3914 hsa-miR-329-3p hsa-miR-6511a-5p
hsa-miR-4324 hsa-miR-196a-3p hsa-miR-3913-5p hsa-miR-449c-5p hsa-miR-4524a-3p hsa-miR-4302 hsa-miR-6893-5p hsa-miR-4653-5p hsa-miR-103a-3p hsa-miR-204-5p hsa-miR-6832-3p hsa-miR-766-5p hsa-miR-376a-3p hsa-miR-106b-3p hsa-miR-1184 hsa-miR-5088-3p hsa-miR-500a-5p hsa-miR-7106-5p hsa-miR-1197 hsa-miR-330-3p hsa-miR-6801-5p hsa-miR-6504-3p hsa-miR-6756-3p hsa-miR-3614-5p hsa-miR-20a-5p
hsa-miR-128-3p hsa-miR-5004-5p hsa-miR-4680-5p hsa-miR-769-5p hsa-miR-766-3p hsa-miR-1234-3p hsa-miR-4330 hsa-miR-143-5p hsa-miR-5685 hsa-miR-20b-5p hsa-miR-6785-5p hsa-miR-6513-3p hsa-miR-6831-3p hsa-miR-4703-5p hsa-miR-30b-5p hsa-miR-548g-5p hsa-miR-532-5p hsa-miR-877-3p hsa-miR-6500-3p hsa-miR-4681 hsa-miR-193b-3p hsa-miR-1236-3p hsa-miR-186-5p hsa-miR-6746-3p hsa-miR-122-5p
hsa-miR-498-5p hsa-miR-6770-5p hsa-miR-6856-3p hsa-miR-4659a-5p hsa-miR-30c-1-3p hsa-miR-5590-3p hsa-miR-1306-5p hsa-miR-5089-5p hsa-miR-4428 hsa-miR-1225-3p hsa-miR-26a-5p hsa-miR-3714 hsa-miR-1205 hsa-miR-340-5p hsa-miR-4418 hsa-miR-124-3p hsa-miR-6776-3p hsa-miR-4749-3p hsa-miR-3943 hsa-miR-6749-5p hsa-miR-654-5p hsa-miR-423-3p hsa-miR-190a-3p hsa-miR-6888-5p hsa-miR-4666a-5p
hsa-miR-8075 hsa-miR-6130 hsa-miR-410-3p hsa-miR-185-5p hsa-miR-1910-3p hsa-miR-93-3p hsa-miR-502-3p hsa-miR-4751 hsa-miR-575 hsa-miR-205-3p hsa-miR-6780a-5p hsa-miR-501-3p hsa-miR-504-3p hsa-miR-4796-3p hsa-miR-873-5p hsa-miR-4646-3p hsa-miR-149-5p hsa-miR-4676-5p hsa-miR-320a-3p hsa-miR-4762-5p hsa-miR-6721-5p hsa-miR-376b-3p hsa-miR-4738-3p hsa-miR-6774-5p hsa-miR-6849-3p
hsa-miR-2276-5p hsa-miR-4456 hsa-miR-6515-3p hsa-miR-7-2-3p hsa-miR-378a-5p hsa-miR-4784 hsa-miR-32-5p hsa-miR-1285-3p hsa-miR-374c-3p hsa-miR-30b-3p hsa-miR-940 hsa-miR-8080 hsa-miR-3686 hsa-miR-125b-5p hsa-miR-4445-5p hsa-miR-423-5p hsa-miR-3915 hsa-miR-34b-5p hsa-miR-4644 hsa-miR-5693 hsa-miR-30a-5p hsa-miR-6513-5p hsa-miR-4759 hsa-miR-6753-3p hsa-miR-490-3p
hsa-miR-6840-3p hsa-miR-574-3p hsa-miR-3135b hsa-miR-7160-5p hsa-miR-142-3p hsa-miR-6875-5p hsa-miR-205-5p hsa-miR-6766-3p hsa-miR-4659b-5p hsa-miR-4510 hsa-miR-5688 hsa-miR-6869-5p hsa-miR-6738-3p hsa-miR-508-3p hsa-miR-4726-3p hsa-miR-7856-5p hsa-miR-3127-3p hsa-miR-142-5p hsa-miR-6779-5p hsa-miR-4685-3p hsa-miR-7977 hsa-miR-16-5p hsa-miR-676-5p hsa-miR-1273h-5p hsa-miR-6133
hsa-miR-6769b-5p hsa-miR-5011-5p hsa-let-7g-3p hsa-miR-544b hsa-miR-4659a-3p hsa-miR-615-3p hsa-miR-3671 hsa-miR-3126-5p hsa-miR-6883-3p hsa-miR-5591-3p hsa-miR-6720-3p hsa-miR-4649-3p hsa-miR-7107-5p hsa-miR-1298-5p hsa-miR-3187-5p hsa-miR-548aw hsa-miR-4772-3p hsa-miR-412-3p hsa-miR-3165 hsa-miR-7-1-3p hsa-miR-155-5p hsa-miR-15a-3p hsa-miR-4743-5p hsa-miR-891a-3p hsa-miR-3665
hsa-miR-302c-5p hsa-miR-150-5p hsa-miR-17-3p hsa-miR-518a-5p hsa-miR-548ag hsa-miR-6858-3p hsa-miR-6834-5p hsa-miR-194-3p hsa-miR-526b-5p hsa-miR-5197-5p hsa-miR-6730-3p hsa-let-7a-2-3p hsa-miR-4722-5p hsa-miR-3942-5p hsa-miR-3672 hsa-miR-484 hsa-miR-527 hsa-miR-548c-3p hsa-miR-8055 hsa-miR-302f hsa-miR-7107-3p hsa-miR-1180-3p hsa-miR-1827 hsa-miR-4668-5p hsa-miR-15b-5p
hsa-miR-17-5p hsa-miR-5698 hsa-miR-3925-5p hsa-miR-639 hsa-miR-6811-5p hsa-miR-520g-3p hsa-miR-548x-5p hsa-miR-5704 hsa-miR-2682-5p hsa-miR-4284 hsa-miR-4457 hsa-miR-6860 hsa-miR-6887-3p hsa-miR-1206 hsa-miR-2861 hsa-miR-3921 hsa-miR-4453 hsa-let-7b-5p hsa-miR-130b-3p hsa-miR-4717-5p hsa-miR-6769a-3p hsa-miR-4728-5p hsa-miR-4329 hsa-miR-218-5p hsa-miR-376c-3p
hsa-miR-1295b-5p hsa-miR-106b-5p hsa-miR-6782-3p hsa-miR-1912-3p hsa-miR-570-5p hsa-miR-4766-5p hsa-miR-6077 hsa-miR-653-5p hsa-miR-195-5p hsa-miR-577 hsa-miR-3939 hsa-miR-6788-5p hsa-miR-4782-3p hsa-miR-3155b hsa-miR-4298 hsa-miR-661 hsa-miR-8485 hsa-miR-509-3-5p hsa-miR-4707-3p hsa-miR-1470 hsa-miR-219a-5p hsa-miR-1297

microRNA set: protein methylation (GO:0006479)
